increased circulating sodium level
Mus musculus (genes given as human orthologs), Harmonizome dataset MPO Gene-Phenotype Associations

Link: http://www.informatics.jax.org/searches/Phat.cgi?id=MP:0005633
Set type: phenotype
Association: gene-phenotype associations from phenotyping studies of knockout mice
Measurement: association by various assays depending on phenotype

Genes (26):
- ACP2 (acid phosphatase 2, lysosomal)
- AVPR2 (arginine vasopressin receptor 2)
- BBS4 (Bardet-Biedl syndrome 4)
- BTK (Bruton tyrosine kinase)
- CACNA1S (calcium voltage-gated channel subunit alpha1 S)
- CBX6 (chromobox 6)
- CLTRN (collectrin, amino acid transport regulator)
- DBN1 (drebrin 1)
- DDOST (dolichyl-diphosphooligosaccharide--protein glycosyltransferase non-catalytic subunit)
- DNAJC19 (DnaJ heat shock protein family (Hsp40) member C19)
- FAM53B (family with sequence similarity 53 member B)
- GAR1 (GAR1 ribonucleoprotein)
- GUCA2B (guanylate cyclase activator 2B)
- HSPA4L (heat shock protein family A (Hsp70) member 4 like)
- KCNJ1 (potassium inwardly rectifying channel subfamily J member 1)
- LOC102723475 (potassium voltage-gated channel subfamily E regulatory subunit 1B)
- MYO7A (myosin VIIA)
- NACAD (NAC alpha domain containing)
- NEDD4L (NEDD4 like E3 ubiquitin protein ligase)
- RXFP2 (relaxin family peptide receptor 2)
- SLC12A1 (solute carrier family 12 member 1)
- SLC5A2 (solute carrier family 5 member 2)
- SLCO1B3 (solute carrier organic anion transporter family member 1B3)
- SYTL1 (synaptotagmin like 1)
- USH1C (USH1 protein network component harmonin)
- WNK1 (WNK lysine deficient protein kinase 1)
